Organism: Mus musculus
Source: miEAA, miRPathDB WikiPathways mature

microRNAs (8):
mmu-miR-344g-3p, mmu-miR-10a-3p, mmu-miR-146b-5p, mmu-miR-24-1-5p, mmu-miR-24-2-5p, mmu-miR-664-3p, mmu-miR-410-5p, mmu-miR-146a-5p

microRNA set: Myometrial Relaxation and Contraction Pathways
